Organism: Macaca mulatta
Source: Gene Ontology annotations
Aspect: molecular function
Further genes annotated only to more specific terms: 345
Evidence codes: IEA electronic annotation

Genes annotated directly (1):
- RRAGB (Ras related GTP binding B): enables, IEA

GO term: guanyl ribonucleotide binding
Binding to a guanyl ribonucleotide, any compound consisting of guanosine esterified with (ortho)phosphate or an oligophosphate at any hydroxyl group on the ribose moiety.
Identifier: GO:0032561
Parent terms: is a guanyl nucleotide binding; is a purine ribonucleotide binding
Child terms with annotated genes: GTP binding (329); GMP binding (1); GDP binding (45); cGMP binding (12); cyclic-di-GMP binding (1); 2',3'-cyclic GMP-AMP binding (2)
